lipase binding (GO:0035473)
Rattus norvegicus, miEAA, GO Annotations indirect mature

microRNAs (1):
- rno-miR-30a-5p
